Organism: Mus musculus
Source: Rat Genome Database disease ontology annotations
Evidence codes: IAGP association of genotype and phenotype; ISO sequence orthology

Genes annotated directly (1):
- Mpzl2 (myelin protein zero-like 2): IAGP from MouseDO; ISO from OMIM; ISO from ClinVar PMID:25741868

Disease: autosomal recessive nonsyndromic deafness 111
An autosomal recessive nonsyndromic deafness characterized by early-onset, moderate to severe sensorineural hearing loss with no vestibular involvement that has material basis in homozygous or compound heterozygous mutation in the MPZL2 gene on chromosome 11q23.33.
Identifier: DOID:0111640
Synonyms: autosomal recessive deafness 111; DFNB111; HEARING LOSS, AUTOSOMAL RECESSIVE 111; MPZL2-related condition
Parent terms: is a autosomal recessive nonsyndromic deafness
